NPAS3 (neuronal PAS domain protein 3)
Homo sapiens, ChEA3, Enrichr query co-occurrence library

Content: the 300 genes that most often appear with the factor in gene lists submitted for enrichment analysis

Co-occurring genes (297):
NTRK2, NFIA, NFIB, NAV2, SOX6, SOX5, NRXN3, PTPRD, ANKS1B, RORA, PXDN, CTNND2, ZFHX3, CADM1, ERBB4, AUTS2, CDH4, LRIG1, MEIS2, NCAM1, ZBTB20, GPC6, NRXN1, DLEC1, HHAT,
NCOA3, NTM, DTNA, RUNX1T1, DCC, LPP, ROBO1, ANK2, KCNMA1, CADPS2, ROBO2, MECOM, GLIS3, PRDM16, EGFR, NRCAM, PCDH9, CELF2, NCKAP5, NBEA, EPHA4, ADGRL3, PRKG1, TENM4, RBFOX1,
GLI3, SOX9, PTPRN2, FZD9, CAMTA1, CHD6, MAGI2, GFRA1, KIF26B, MPP2, HDAC9, FOXP1, PARD3B, CREB5, PTPRZ1, TRPS1, TCF7L2, ESRRG, SEMA6D, CACNA1A, BCL11B, SEMA5A, CSMD1, AFF3, KLF12,
ABCA1, RBMS3, DCLK1, LSAMP, ZFPM2, LPAR1, NLGN1, CDH13, SORBS2, CDH2, TGFB2, BACH2, DLGAP1, DACH1, IGFBP5, PDE4D, ZEB2, TEAD1, ZBTB16, DDR2, BMPR1B, DPP6, EBF1, LRP1B, PALLD,
SDK1, ITPR2, MYO10, CNTNAP2, SYT1, PTPRM, TOX, PLXNC1, SEMA6A, OPCML, SORCS1, ID4, TNIK, TENM2, SLIT1, PAX6, SLC1A2, ITGB8, LTBP1, CTNNA2, CADM2, SYNE1, FRMD4A, PLCB1, RUNX1,
GRIK5, LGALS12, AKAP6, EGR1, NRG1, RYR3, SLC1A3, VAV3, SOX2, PROX1, PCDH7, CACNA1C, PLPPR3, SERPINB8, EFNA5, TGFBR3, SLC4A4, WWOX, CNKSR3, NR2F1, BCL11A, PTP4A3, PTPRT, FOS, FBN2,
BNC2, ANK3, NAV3, ADGRV1, TNS3, PTPRG, SLIT2, SOX11, NEBL, NR4A2, SHANK2, DPYSL2, EDNRB, TIMP3, ESR1, NTN1, RELN, GJA1, MAPK10, THSD7A, MEIS1, NEGR1, FGFR2, EPHB1, NCALD,
SORCS2, SEMA3A, THSD4, CACNA2D1, EGLN3, CDH6, CELSR1, SLC8A1, PBX1, MMP16, PLPP3, TNC, ATXN1, NR2F2, FGFR1, ELMO1, STOX2, ZFHX4, FAT3, GLI2, PTN, MACROD2, PDE4B, DAB1, CCND2,
SASH1, CHST11, LHFPL3, NTRK3, ADARB2, GRIK3, CDH11, EPHA3, NELL2, METAP2, ADGRL2, IGF1R, SETBP1, AURKB, MCC, FAT4, SORL1, VCAN, SALL1, MAF, PCDH17, DLGAP2, LIFR, TIAM1, CDK14,
EYA4, ETV1, KIAA1217, GABBR2, FMN2, CLSTN2, CADPS, PDGFRA, FOXP2, JARID2, DDAH1, NFIX, STXBP6, CRIM1, ADGRB3, PIK3R1, PLXDC2, LIMCH1, SPOCK1, SPON1, PLXNA4, ADAM12, NRP1, MYT1L, CDH19,
PPARGC1A, MRTFA, PDE10A, DST, MEF2C, PPP2R2B, KCNN3, DGKI, RFX4, RARB, UNC5C, AGAP1, MYO16, PSD3, PREX2, BMP7, GABRB3, DDX11, ARID5B, TRPM3, EYA1, EYA2, SLCO3A1, KIRREL3, PRKCA,
ZFP36L1, EBF3, PCDH15, PIEZO2, TSHZ2, BHLHE40, PARD3, FOXN3, FGF14, HIVEP3, APBB2, SRGAP3, NOVA1, MYLK, TLE4, MAP1B, ANK1, CHD7, ETS1, DGKB, NRG3, CACNA1E
